PKA-mediated phosphorylation of CREB
Homo sapiens, Harmonizome dataset Reactome Pathways 2014

Link: http://www.reactome.org/PathwayBrowser/#/R-HSA-111931
Set type: pathway

Genes (17):
ADCY7, ADCY1, PRKAR2A, ADCY4, PRKACG, ADCY3, ADCY8, PRKACB, CREB1, PRKAR1B, ADCY6, PRKACA, PRKAR1A, ADCY5, ADCY2, PRKAR2B, ADCY9
